Organism: Mus musculus
Source: miEAA, miRPathDB WikiPathways mature

microRNAs (8):
- mmu-miR-339-3p
- mmu-miR-146a-5p
- mmu-miR-27a-5p
- mmu-miR-10a-3p
- mmu-miR-598-3p
- mmu-miR-5130
- mmu-miR-3091-3p
- mmu-miR-410-5p

microRNA set: SIDS Susceptibility Pathways
